Organism: Homo sapiens
Source: Harmonizome dataset GeneRIF Biological Term Annotations
Set type: biological term
Association: gene-biological term associations from literature-supported statements describing functions of genes
Measurement: association by literature curation

Genes (255):
ABCB1 ABCG1 ABO ACO1 ACSF3 ACTA2 ADH1B ADH1C ADH6 ADIPOQ ADRB2 AICDA AKR1C1 AKR1C2 AKT1 ALDH2 ALK AMBP APLP2 APOB APOE APOH APP ATF2 ATG16L1
ATM B2M BAG3 BIRC5 C3 CALR CALY CANX CASR CBFA2T3 CD1B CD1D CDKN1A CDKN2A CDKN2B CFI CHRNA3 CHRNA4 CHRNA5 CHRNA6 CHRNB4 CLTA CLTB CLTC CLTCL1
CNR1 COMT CRHR1 CRP CRYAA CSNK2A1 CST3 CTSD CXCL8 CXCR4 CYP1A1 CYP1A2 CYP2A6 DEK DERL1 DNAH5 DNAI1 DNAL1 DNM2 DRD2 DRD4 DYNC1H1 E2F1 EDN1 EGFR
ERBB2 F10 F11 F2 F5 F8 F9 FBXO32 FCER2 FCGR1A FCGRT FEZ1 FOXP1 FTH1 FTL GATA4 GC GCLC GCNT2 GHRL GHSR GNAS GRM7 GSTM1 GSTT1
HLA-A HLA-B HLA-C HLA-DRB1 HLA-E HLA-G HMOX1 HOXB7 HSD11B1 HSF1 HSPA4 HSPA5 HYKK ICAM1 IGF1 IGF2 IGFBP3 IGH IGHA2 IGHD IGHG1 IGHG3 IGHV4-31 IGL IL10
IL1B IL2RB IL2RG ING4 INPP5B INSR IRF2 ITGA3 ITGA5 ITGA7 ITGAV ITIH2 ITIH3 ITIH4 JAZF1 KIF5A KIF5B KIF5C KLC1 KRAS LAG3 LAX1 LEP LILRA3 LPA
LPL LRP1 MAOA MAP1A MAP1B MAPK14 MIR181A1 MIR208A MIR21 MMP2 MMP9 MRTFB MT1E MT1G MT1H MT1L MT1X MT2A MT3 MTF1 MTHFR MTOR MYBPC1 MYBPC3 MYC
MYD88 MYH1 MYH10 MYH11 MYH2 MYH3 MYH6 MYH7 MYH7B MYH9 MYO10 MYO18B NAT1 NAT2 NEFH NF1 NF2 NFE2L2 NFKB1 NPHS1 NPHS2 NPPB OPRM1 PDIA3 PDIA6
PDYN PICALM PIGR PIK3CA PLSCR1 PPARG PRKAG2 PSIP1 PTGIR PTGS1 PTGS2 PTPN22 RANBP2 RARB RB1CC1 RRBP1 RUNX2 S100A4 SCOC SDC1 SELENOS SERPINF2 SLC39A14 SLC3A2 SMTN
SNAP23 SNAP25 SNCA SP3 SPINK1 SPP1 SRXN1 SULT1A1 SUOX SYK TAPBP TERT TF TFEC TGFB1 TLR4 TMED10 TNF TNFAIP6 TNNT2 TP53 TRIM63 TRPM2 TRPV6 UBE2K
VEGFA XBP1 XRCC1 YY1 ZAP70

Gene list: heavy
